Compound: CARPHENAZINE
Species: Homo sapiens
Database: DGIdb

Targets (4):
- GMNN (geminin DNA replication inhibitor): DTC
- DRD2 (dopamine receptor D2): TEND, TTD, TdgClinicalTrial
- DRD1 (dopamine receptor D1): TEND, TdgClinicalTrial
- DRD5 (dopamine receptor D5): TEND, TdgClinicalTrial
